Organism: Caenorhabditis elegans
Source: WormBase phenotype annotations

Genes whose perturbation gives this phenotype (11):
- skn-1 (BZIP domain-containing protein;Protein skinhead-1): (RNAi) WBPaper00024981
- R10E11.13 (ncRNA): (RNAi) WBPaper00003050
- med-2 (GATA-type domain-containing protein): (RNAi) WBPaper00004636
- cbp-1 (Protein cbp-1): (RNAi) WBPaper00003050; (RNAi) WBPaper00005101
- pal-1 (Homeobox protein pal-1): (RNAi) WBPaper00024981; (RNAi) WBPaper00004636; (RNAi) WBPaper00027745
- lag-1 (Suppressor of hairless protein homolog): (allele) WBPaper00001423
- med-1 (GATA-type domain-containing protein): (RNAi) WBPaper00004636
- pie-1 (Pharynx and intestine in excess protein 1): (RNAi) WBPaper00027745
- lag-2 (Protein lag-2): (allele) WBPaper00001423
- lit-1 (Serine/threonine kinase NLK): (allele) WBPaper00002946
- clec-178 (C-type lectin domain-containing protein): (RNAi) WBPaper00024981

Further genes annotated to more specific terms (1):
mom-4

Phenotype: muscle missing
Any variation that results in a fewer than control number of muscle cells.
Identifier: WBPhenotype:0001597
Parent terms: is a muscle system development variant; is a cell number decreased; is a cell phenotype
Child terms with annotated genes: fewer body wall muscles (1)
